DNA replication checkpoint (GO:0000076)
Caenorhabditis elegans, WormEnrichr library GO Biological Process 2018

Set type: genes annotated to a Gene Ontology biological process

Genes (12):
cdc-6, cdt-1, chk-1, hpr-17, hpr-9, hus-1, lrr-1, mus-101, orc-1, R02C2.1, tim-1, tipn-1
